# Sotos syndrome

Organism: Caenorhabditis elegans
Source: Alliance of Genome Resources disease annotations
Evidence codes: IEA electronic annotation

A syndrome that occurs rarely and is characterized by excessive physical growth during the first 2 to 3 years of life and that has material basis in heterozygous mutation in the NSD1 gene or deletion in the chromosome region 5q35 that includes the NSD1 gene.

Associated genes (2):
- mes-4 (Histone-lysine N-methyltransferase mes-4): implicated via orthology, IEA based on NSD (Dme)
- met-1 (Histone-lysine N-methyltransferase): implicated via orthology, IEA based on NSD1 (Hsa)

Identifier: DOID:0112103
Synonyms: cerebral gigantism; cerebral gigantisms; chromosome 5q35 deletion syndrome; NSD1-RELATED CONDITION; NSD1-RELATED DISORDERS; Soto's syndrome
Parent terms: is a autosomal dominant disease; is a chromosomal disease; is a syndrome; is a Multiple Abnormalities
